# Olfactory Neuroblastoma

Organism: Homo sapiens
Source: Harmonizome dataset DisGeNET Gene-Disease Associations
Set type: disease
Association: gene-disease associations curated from genetic association studies
Measurement: genetic association by data aggregation from genome-wide association and other genetic association studies

Genes (37):
- FXYD5 (FXYD domain containing ion transport regulator 5)
- EWSR1 (EWS RNA binding protein 1)
- RASA2 (RAS p21 protein activator 2)
- STAT5A (signal transducer and activator of transcription 5A)
- GLI2 (GLI family zinc finger 2)
- CD274 (CD274 molecule)
- POMC (proopiomelanocortin)
- STAT5B (signal transducer and activator of transcription 5B)
- TP53 (tumor protein p53)
- ASCL1 (achaete-scute family bHLH transcription factor 1)
- CCND1 (cyclin D1)
- FGFR3 (fibroblast growth factor receptor 3)
- SSTR5 (somatostatin receptor 5)
- IDH2 (isocitrate dehydrogenase (NADP(+)) 2)
- DMD (dystrophin)
- OTX1 (orthodenticle homeobox 1)
- CDKN1A (cyclin dependent kinase inhibitor 1A)
- HSPA5 (heat shock protein family A (Hsp70) member 5)
- BDNF (brain derived neurotrophic factor)
- SMARCB1 (SWI/SNF related BAF chromatin remodeling complex subunit B1)
- IGF1 (insulin like growth factor 1)
- NTRK1 (neurotrophic receptor tyrosine kinase 1)
- SMUG1 (single-strand-selective monofunctional uracil-DNA glycosylase 1)
- NKX2-1 (NK2 homeobox 1)
- TERT (telomerase reverse transcriptase)
- NTRK2 (neurotrophic receptor tyrosine kinase 2)
- TTF1 (transcription termination factor 1)
- CDKN2C (cyclin dependent kinase inhibitor 2C)
- SST (somatostatin)
- OMP (olfactory marker protein)
- STAT3 (signal transducer and activator of transcription 3)
- NKX2-2 (NK2 homeobox 2)
- OTX2 (orthodenticle homeobox 2)
- LAMA2 (laminin subunit alpha 2)
- EPOR (erythropoietin receptor)
- BCL2 (BCL2 apoptosis regulator)
- CD99 (CD99 molecule (Xg blood group))

Link: https://www.disgenet.org/browser/0/1/0/C0206717
